# METTL14 (methyltransferase 14, N6-adenosine-methyltransferase non-catalytic subunit)

Organism: Homo sapiens
Source: LncTarD

Negatively regulated targets (2):
- XIST (X inactive specific transcript): Colorectal cancer, methylated, cell proliferation(-);cell invasion(-);tumorigenesis(+); PMID 32111213
- HCG11 (HLA complex group 11): Lung adenocarcinoma, transcriptional regulation, tumor growth(-); PMID 34624573
